# extracellularly glutamate-gated chloride channel activity

Organism: Caenorhabditis elegans
Source: Gene Ontology annotations
Aspect: molecular function
Evidence codes: IDA direct assay; IEA electronic annotation

Enables the transmembrane transfer of a chloride ion by a channel that opens when glutamate is bound by the channel complex or one of its constituent parts on the extracellular side of the plasma membrane.

Genes annotated directly (3):
- avr-14 (Ig-like domain-containing protein;Neurotransmitter-gated ion-channel ligand-binding domain-containing protein): enables, IDA PMID:10716995
- glc-1 (Glutamate-gated chloride channel alpha): enables, IDA PMID:7935817
- glc-2 (Glutamate-gated chloride channel subunit beta): enables, IDA PMID:7935817; IEA

Identifier: GO:0008068
Synonyms: extracellular-glutamate-gated chloride channel activity
Parent terms: is a extracellularly glutamate-gated ion channel activity; is a chloride channel activity; is a ligand-gated monoatomic anion channel activity
